# immunodeficiency 128

Organism: Xenopus laevis
Source: Alliance of Genome Resources disease annotations
Evidence codes: IEA electronic annotation

A T cell, B cell, and NK cell deficiency that is characterized by the onset of recurrent bacterial and viral infections in the first year of life and that has material basis in homozygous mutation in the COPG1 gene on chromosome 3q21.

Associated genes (2):
- copg1.L (COPI coat complex subunit gamma 1 L homeolog): implicated via orthology, IEA based on COPG1 (Hsa)
- copg1.S (COPI coat complex subunit gamma 1 S homeolog): implicated via orthology, IEA based on COPG1 (Hsa)

Identifier: DOID:0061093
Synonyms: IMD128
Parent terms: is a autosomal recessive disease; is a T cell, B cell, and NK cell deficiency
